# cerebellar granular layer morphogenesis (GO:0021683)

Organism: Mus musculus
Source: miEAA, GO Annotations indirect mature

microRNAs (2):
- mmu-miR-362-5p
- mmu-miR-340-5p
